# GDP-L-fucose synthase activity

Organism: Danio rerio
Source: Gene Ontology annotations
Aspect: molecular function
Evidence codes: IEA electronic annotation

Catalysis of the reaction: GDP-L-fucose + NAD+ = GDP-4-dehydro-6-deoxy-D-mannose + NADH + H+.

Genes annotated directly (1):
- gfus.3 (GDP-L-fucose synthase, tandem duplicate 3): enables, IEA

Identifier: GO:0050577
Parent terms: is a oxidoreductase activity, acting on the CH-OH group of donors, NAD or NADP as acceptor
